carboxylic ester hydrolase activity
Candida albicans SC5314, Gene Ontology annotations

Catalysis of the hydrolysis of a carboxylic ester bond.

Identifier: GO:0052689
Parent terms: is a hydrolase activity, acting on ester bonds
Child terms with annotated genes: aminoacyl-tRNA deacylase activity (10); 1-alkyl-2-acetylglycerophosphocholine esterase activity (1); peptidyl-tRNA hydrolase activity (4); gluconolactonase activity (1); A2-type glycerophospholipase activity (10); sterol ester esterase activity (3); triacylglycerol lipase activity (15); 6-phosphogluconolactonase activity (2); short-chain carboxylesterase activity (2); monoacylglycerol lipase activity (9); phosphatidylinositol deacylase activity (1); protein methylesterase activity (1); diphthine methylesterase activity (1); A1-type glycerophospholipase activity (5)
Aspect: molecular function
Evidence codes: IBA biological aspect of ancestor

Genes annotated directly (1):
- CAALFM_C110690WA (uncharacterized protein): enables, IBA

Further genes annotated to more specific terms (58):
- ALA1 (alanine--tRNA ligase)
- AYR1 (acylglycerone-phosphate reductase)
- AYR2 (Ayr2p)
- BST1
- C3_03130C_A
- CAALFM_C103430WA (triglyceride lipase)
- CAALFM_C105400CA (uncharacterized protein)
- CAALFM_C108820CA (aminoacyl-tRNA hydrolase)
- CAALFM_C109980CA (acylglycerol lipase)
- CAALFM_C112240CA (putative alanine--tRNA ligase)
- CAALFM_C200740CA (uncharacterized protein)
- CAALFM_C201910WA (uncharacterized protein)
- CAALFM_C201920CA (uncharacterized protein)
- CAALFM_C202820CA (putative hydrolase)
- CAALFM_C204830WA (uncharacterized protein)
- CAALFM_C207410WA (putative carboxylic ester hydrolase)
- CAALFM_C207440CA (sterol esterase)
- CAALFM_C207920WA (diphthamide synthase)
- CAALFM_C208690CA (uncharacterized protein)
- CAALFM_C209970CA (uncharacterized protein)
- CAALFM_C300890CA (uncharacterized protein)
- CAALFM_C302880WA (uncharacterized protein)
- CAALFM_C304350CA (uncharacterized protein)
- CAALFM_C402170CA (putative hydrolase)
- CAALFM_C505000CA (putative lipase)
- CAALFM_C600490WA (carboxylic ester hydrolase)
- CAALFM_C702140WA (uncharacterized protein)
- CAALFM_C703660CA (proline--tRNA ligase)
- CAALFM_C704090CA (uncharacterized protein)
- CAALFM_CR01570WA (aminoacyl-tRNA hydrolase)
- CAALFM_CR03400WA (isoleucine--tRNA ligase)
- CAALFM_CR08300CA (lysophospholipase)
- CDC60 (leucine--tRNA ligase)
- CGR1 (Cgr1p)
- DTD2 (D-tyrosyl-tRNA(Tyr) deacylase)
- EHT1 (medium-chain fatty acid ethyl ester synthase/esterase)
- ILS1 (isoleucine--tRNA ligase)
- LIP1 (Lip1p)
- LIP10 (Lip10p)
- LIP2 (Lip2p)
- LIP3 (Lip3p)
- LIP4 (Lip4p)
- LIP5 (Lip5p)
- LIP6 (Lip6p)
- LIP7 (Lip7p)
- LIP8 (Lip8p)
- LIP9 (Lip9p)
- NAM2 (leucine--tRNA ligase)
- PLB1 (Plb1p)
- PLB2 (Plb2p)
- PLB3 (lysophospholipase)
- PLB4.5 (Plb4.5p)
- PLB5 (Plb5p)
- PPE1 (carboxylesterase-mitochondrial 37S ribosomal protein YmS2)
- SOL3 (6-phosphogluconolactonase)
- SPO1 (putative carboxylic ester hydrolase)
- TGL99 (Tgl99p)
- VAS1 (valine--tRNA ligase)
